Relations of Homo sapiens SNCG in MSigDB transcription factor motif sets, through Pathway Commons

SNCG has its expression controlled by ELF2; ETV4; FOXA1; GABPA; GABPB2; JUN; LEF1; MAF; NFE2; NFE2L2; REPIN1; SPI1.